Organism: Mus musculus
Source: MSigDB 2026.2.Mm, GO cellular component

Members (100):
2410137M14Rik, Anxa3, Ap2a1, Ap2a2, Ap2b1, Ap2m1, Ap2s1, Appl2, B2m, Btbd8, Clec4e, Coro1a, Csf3r, Cubn, Dmbt1, Dnm2, Dync1li1, Epn2, Eps15, H2-D1, H2-K1, H2-M1, H2-M10.1, H2-M10.2, H2-M10.3,
H2-M10.4, H2-M10.5, H2-M10.6, H2-M11, H2-M2, H2-M3, H2-M5, H2-M9, H2-Q1, H2-Q10, H2-Q2, H2-Q4, H2-Q6, H2-Q7, H2-T22, H2-T23, H2-T24, H2-T3, Hvcn1, Inpp5b, Irgm1, Lamp1, Lamp2, Mcoln1, Mpeg1,
Mtmr4, Ocrl, Pfpl, Pikfyve, Pip4p1, Pip4p2, Rab10, Rab11a, Rab11b, Rab11fip3, Rab20, Rab22a, Rab23, Rab31, Rab32, Rab34, Rab38, Rab39, Rab43, Rab5a, Rab7, Rab7b, Rab8a, Rab8b, Rab9,
Rab9b, Rapgef1, Rilp, Scara5, Scarb2, Sec61a1, Sgip1, Slc11a1, Slc15a2, Slc18a3, Slc48a1, Slc9a9, Smo, Snap91, Ston1, Ston2, Syt7, Tap1, Tapbp, Tbc1d5, Tcirg1, Tlr1, Tlr2, Tlr6, Tyrp1

Set: GOCC_ENDOCYTIC_VESICLE_MEMBRANE
endocytic vesicle membrane
Exact source: GO:0030666
